Organism: Homo sapiens
Source: ChEA3 tissue library, fibroblast
Content: genes co-expressed with the factor in samples of this tissue

Co-expressed genes (300):
AP000857.2, RP1-59B16.1, PRDX2P3, KRT20, USP9YP28, RP11-96J15.2, ZNF859P, AC131056.6, EIF1AXP2, RP11-263I1.1, PRADC1P1, MRPL57P8, AC067940.1, C1GALT1P3, RP4-816N1.8, PSG7, HMGB3P31, AC133141.1, FNDC8, RP11-93L14.1, GJC3, TRIM74, CTD-2611O12.6, RP11-57G22.1, AK2P2,
APOOP1, AC007568.1, HMGN1P2, EEF1B2P1, RPL21P1, PATE1, BRPF1, RP11-325E14.5, AC015977.5, RAP1BP1, RAB28P5, CEACAMP8, CGB8, UBE2V1P1, RP11-254B13.4, CD101, RPL7L1P8, RP11-521C20.1, RFPL3S, SPATA3, RP11-496H1.1, CTA-276O3.4, AC114737.3, PSORS1C1, ATP5MFP6,
FOXRED1, RP11-178C3.1, COX5BP6, ZNF852, RP11-242D8.3, FBXO8, MTND5P21, AKR7L, FPR3, RPL7P36, HMGN2P8, HSFY2, RP11-291O7.1, OR10AA1P, RP11-63A23.2, DLG3, RP11-1018J11.1, NBPF7P, SSC4D, RP11-138H8.4, NBPF12, RP11-573G6.2, UBL5P2, RP11-295P9.13, RP11-507K13.6,
CEACAMP10, RP11-953B20.2, NDUFB4P5, ZNF586, ALG9, AC009237.11, MTCO2P19, RP11-102D18.1, RP11-576C2.1, RAD23BP1, AC019181.3, ADORA2B, TMEM163, COPS5P1, TLCD4-RWDD3, RP11-677M14.6, MIPEP, RP11-52I18.1, C11orf65, SLC6A4, RGPD6, BLZF1, AC096775.2, RP5-849H19.2, RPL5P35,
CTSL3P, GTSF1L, RP11-101P17.15, LONRF1, PDK2, ZRSR2P1, HCST, LYLDT1, ABCG8, RP11-345K9.3, RAB9BP1, CPSF4, CTD-2194F4.2, WBP1LP6, HNRNPA1P51, RPS12P21, HNRNPA1P2, AP000620.1, HSPA8P6, PPIAP32, DSTNP2, CTD-3138B18.4, HDHD5, CCL27, S100G,
DET1, GOLGA6L3P, TAL2, RP11-64C12.3, RP11-420K10.1, RPS10P28, CD99P1, KASH5, RP11-793H13.10, AC243945.1, AP000349.1, AP000349.2, STXBP5, RPL5P30, RPL23AP78, LINC03124, MRPS6, TMA16P1, TCIM, AC074121.4, CFAP43, NRG3, FMO6P, ATPSCKMT, LMLN,
ZNF275, COG3, PILRA, SLC12A8, RPL31P35, SUCLA2P1, DDX50P2, INSIG2, TIMM9P2, RP11-586E1.1, MRPL30P1, FMO5, ZMYM5, PWWP3B, RP4-740C4.5, HMGN2P7, CHCHD4, USP32P1, RP11-339B21.8, USP9YP14, PANK4, RP1-149A16.16, SLC7A7, RP11-864G5.1, RP11-734J24.1,
RP11-562I5.1, RP11-51F16.9, FTLP1, MLH1, RSU1P2, CIPC, AC027612.1, RP11-546B8.1, AC079767.3, RP4-675G8.3, CCNB3, RP11-1070A24.1, RPL9P32, MTCYBP4, ATP6AP1L, RP11-163E9.1, COX10, SMPD2, CFAP20DC, SETP8, KLHL10, DRC7, RP11-115C21.4, APOBR, TUBAP1,
CA10, LGALS8, RCOR3, RPS3AP29, ANKRD54, CCDC73, RP11-366M4.2, RP11-241J12.3, SLC27A4, RP11-56B16.2, RP3-415N12.1, CLEC4E, CTC-421K24.1, EIF4E2, PARP4P2, ZNF662, AC066615.1, MAGOH3P, TPT1P13, AGFG2, EDN2, HPSE2, TUFMP1, BTRC, GSTM3P2,
RP11-480N24.4, USP9YP13, RP11-404P21.9, RAB36, LRRTM2, HNRNPA1L2, RPL12P15, ESRRAP2, RP11-676M6.1, CTA-253N17.1, TOGARAM1, GNA14, IZUMO1R, RP5-1009N12.1, RP11-1149M3.2, HMGN2P15, RPL34P26, RP11-312A15.3, RPS20P20, RP11-291H24.1, PELI2, PSMB3P2, REC114, PIP5K1P2, CTB-47B8.5,
SMIM9, RPL15P1, RP11-123C5.5, RAMACL, RBM5, RPS3AP14, FCF1P10, GJB7, CEACAMP6, SH2D1A, CYP2C9, RP11-611L7.2, RP4-700A9.1, ZNF14, HSD17B3, APPL2, RP11-46H11.2, LUM, GS1-124K5.10, DHX57, RP11-753B7.2, XTBD1P1, RP1-253B10.1, NFE2L3P1, FNIP1,
RPSAP23, RPL27AP8, RP3-507I15.1, UBE3D, IFT88, ATP5MC1P4, YWHAQP6, CH17-164J11.1, RPL12P47, RPP25L, RPS2P48, CENPQ, RP11-277P12.6, NLGN4Y, ANKRD18B, TRMT112P3, MTPAP, GGT8P, SPDYA, AIFM1, ZNF266, RP11-62E14.2, TRMT44, SETD6, AC105402.2

Transcription factor: HSFX2 (heat shock transcription factor family, X-linked 2)
